Organism: Caenorhabditis elegans
Source: Alliance of Genome Resources disease annotations
Evidence codes: IEA electronic annotation

Associated genes (1):
- F39H2.3 (Aminomethyltransferase folate-binding domain-containing protein): implicated via orthology, IEA based on IBA57 (Hsa)

Disease: multiple mitochondrial dysfunctions syndrome 3
A multiple mitochondrial dysfunctions syndrome that is characterized by loss of previously acquired developmental milestones in the first months or years of life, and has material basis in autosomal recessive inheritance of homozygous mutation in the iron-sulfur cluster assembly factor IBA57 gene on chromosome 1q42.
Identifier: DOID:0080135
Synonyms: IBA57 deficiency; MMDS3
Parent terms: is a autosomal recessive disease; is a multiple mitochondrial dysfunctions syndrome
